Testis-specific kinase 1 (TESK1)
Therapeutic Target Database, literature-reported target

Gene: TESK1
Synonyms: Testicular protein kinase 1; Dual specificity testis-specific protein kinase 1
EC number: EC 2.7.12.1
Function: Dual specificity protein kinase activity catalyzing autophosphorylation and phosphorylation of exogenous substrates on both serine/threonine and tyrosine residues. Probably plays a central role at and after the meiotic phase of spermatogenesis (By similarity).

Drugs by highest clinical status
Investigative: PMID22902653C30 (inhibitor); PMID22902653C31 (inhibitor); PMID22902653C35 (inhibitor)
